Organism: Arabidopsis thaliana
Source: Gene Ontology annotations
Aspect: molecular function
Evidence codes: IBA biological aspect of ancestor; IDA direct assay; IMP mutant phenotype

Genes annotated directly (1):
- DiT1 (dicarboxylate transporter 1): enables, IDA PMID:12154133; IMP PMID:21175886; IBA

GO term: alpha-ketoglutarate transmembrane transporter activity
Enables the transfer of alpha-ketoglutarate from one side of a membrane to the other. Alpha-ketoglutarate (or oxoglutarate) is a compound with important roles in carbohydrate and amino acid metabolism, especially in transamination reactions and as a component of the TCA cycle.
Identifier: GO:0015139
Synonyms: 2-oxoglutarate transporter activity
Parent terms: is a dicarboxylic acid transmembrane transporter activity
